malonate catabolic process
Arabidopsis thaliana, Gene Ontology annotations

The chemical reactions and pathways resulting in the breakdown of malonate, the propanedioate ion.

Identifier: GO:0090410
Parent terms: is a dicarboxylic acid catabolic process
Aspect: biological process
Evidence codes: IEA electronic annotation; IMP mutant phenotype

Genes annotated directly (1):
- AAE13 (AMP-dependent synthetase and ligase family protein): acts upstream of or within, IMP PMID:21642549 | involved in, IEA
